fibrinolysis
Macaca mulatta, Gene Ontology annotations

A process that solubilizes fibrin in the bloodstream of a multicellular organism, chiefly by the proteolytic action of plasmin.

Identifier: GO:0042730
Parent terms: is a negative regulation of blood coagulation
Aspect: biological process
Evidence codes: IBA biological aspect of ancestor; IEA electronic annotation

Genes annotated directly (3):
- FGA (fibrinogen alpha chain): involved in, IEA; IBA
- PLAU (plasminogen activator, urokinase): involved in, IBA
- PLG (plasminogen): involved in, IBA

Genes annotated directly: involved in, IEA (5):
CPB2, F2, FGB, FGG, ZC3H13
